Craniodiaphyseal dysplasia ORPHA:1513
Homo sapiens, Enrichr library Orphanet Augmented 2021

Set type: genes associated with a disease
Resource: http://www.orphadata.org/

Genes (101):
- ABCD1P5 (ATP binding cassette subfamily D member 1 pseudogene 5)
- ACTC1 (actin alpha cardiac muscle 1)
- ADAMTS12 (ADAM metallopeptidase with thrombospondin type 1 motif 12)
- APCDD1L (APC down-regulated 1 like)
- ARSI (arylsulfatase family member I)
- AXL (AXL receptor tyrosine kinase)
- BMPER (BMP binding endothelial regulator)
- BOC (BOC cell adhesion associated, oncogene regulated)
- CALD1 (caldesmon 1)
- CCDC8 (coiled-coil domain containing 8 subunit of 3M complex)
- CCL26 (C-C motif chemokine ligand 26)
- CCN1 (cellular communication network factor 1)
- CCN2 (cellular communication network factor 2)
- CDH11 (cadherin 11)
- CLCNKB (chloride voltage-gated channel Kb)
- CLDN19 (claudin 19)
- CLDN6 (claudin 6)
- CMKLR2 (chemerin chemokine-like receptor 2)
- COL11A1 (collagen type XI alpha 1 chain)
- COL1A1 (collagen type I alpha 1 chain)
- COL1A2 (collagen type I alpha 2 chain)
- COL2A1 (collagen type II alpha 1 chain)
- COL4A1 (collagen type IV alpha 1 chain)
- COL4A2 (collagen type IV alpha 2 chain)
- COL4A6 (collagen type IV alpha 6 chain)
- COL5A1 (collagen type V alpha 1 chain)
- CPT1C (carnitine palmitoyltransferase 1C)
- CSRP2 (cysteine and glycine rich protein 2)
- DPPA2 (developmental pluripotency associated 2)
- DPPA5 (developmental pluripotency associated 5)
- EDIL3 (EGF like and discoidin domains 3)
- EFNA5 (ephrin A5)
- FAM133A (family with sequence similarity 133 member A)
- FGF4 (fibroblast growth factor 4)
- FIGN (fidgetin, microtubule severing factor)
- FLRT2 (fibronectin leucine rich transmembrane protein 2)
- FOXC2 (forkhead box C2)
- FOXS1 (forkhead box S1)
- FST (follistatin)
- FZD7 (frizzled class receptor 7)
- GDF3 (growth differentiation factor 3)
- GDF6 (growth differentiation factor 6)
- GJA1 (gap junction protein alpha 1)
- GJA5 (gap junction protein alpha 5)
- GLI2 (GLI family zinc finger 2)
- GLI3 (GLI family zinc finger 3)
- GPX8 (glutathione peroxidase 8 (putative))
- HAND1 (heart and neural crest derivatives expressed 1)
- HAPLN1 (hyaluronan and proteoglycan link protein 1)
- HAS2 (hyaluronan synthase 2)
- HMGA2 (high mobility group AT-hook 2)
- HOXB1 (homeobox B1)
- ID4 (inhibitor of DNA binding 4)
- IL17RD (interleukin 17 receptor D)
- IRX1 (iroquois homeobox 1)
- KDR (kinase insert domain receptor)
- KIRREL1 (kirre like nephrin family adhesion molecule 1)
- KLHL4 (kelch like family member 4)
- LAMA1 (laminin subunit alpha 1)
- LCN1 (lipocalin 1)
- LRP2 (LDL receptor related protein 2)
- LY6L (lymphocyte antigen 6 family member L)
- MAGEB3 (MAGE family member B3)
- MAGEL2 (MAGE family member L2)
- MFAP2 (microfibril associated protein 2)
- MOS (MOS proto-oncogene, serine/threonine kinase)
- NES (nestin)
- NGF (nerve growth factor)
- NOX4 (NADPH oxidase 4)
- NPHS2 (NPHS2 stomatin family member, podocin)
- NPPB (natriuretic peptide B)
- NTF3 (neurotrophin 3)
- NXPH2 (neurexophilin 2)
- OLIG3 (oligodendrocyte transcription factor 3)
- P3H2 (prolyl 3-hydroxylase 2)
- PAPPA (pappalysin 1)
- PRTG (protogenin)
- PSKH2 (protein serine kinase H2)
- PTH1R (parathyroid hormone 1 receptor)
- PTN (pleiotrophin)
- RASL11B (RAS like family 11 member B)
- ROR1 (ROR family WNT receptor 1)
- RSPO1 (R-spondin 1)
- SALL4 (spalt like transcription factor 4)
- SFRP1 (secreted frizzled related protein 1)
- SLC22A12 (solute carrier family 22 member 12)
- SLC22A2 (solute carrier family 22 member 2)
- SLC22A6 (solute carrier family 22 member 6)
- SLC22A8 (solute carrier family 22 member 8)
- SLIT2 (slit guidance ligand 2)
- SNAI2 (snail family transcriptional repressor 2)
- SOST (sclerostin)
- STC1 (stanniocalcin 1)
- TCF7L1 (transcription factor 7 like 1)
- TENM3 (teneurin transmembrane protein 3)
- TGFB2 (transforming growth factor beta 2)
- TMEM174 (transmembrane protein 174)
- TMEM200B (transmembrane protein 200B)
- TRABD2B (TraB domain containing 2B)
- UMOD (uromodulin)
- WNT8A (Wnt family member 8A)
